regulation of autophagosome assembly
Homo sapiens, Harmonizome dataset GO Biological Process Annotations 2023

Any process that modulates the frequency, rate or extent of autophagic vacuole assembly. (Gene Ontology, GO_2000785)

Link: http://amigo.geneontology.org/amigo/term/GO_2000785
Set type: biological process
Association: gene-biological process associations from curated gene annotations
Measurement: association by literature curation

Genes (41):
ATG2A C9orf72 EFNB1 ELAPOR1 EPHB2 FEZ1 FEZ2 IFT20 IFT88 LRRK2 LRSAM1 MOAP1 MTM1 MTMR3 NUPR1 PHF23 PIKFYVE PINK1 PIP4K2A PIP4K2B PIP4K2C RAB1B RAB3GAP1 RAB3GAP2 RAB5A
RALB RNF186 SCFD1 SEC22B SH3GLB1 SMCR8 SNX18 SNX33 SNX4 SNX7 TBC1D12 TBC1D14 TMEM39A UBQLN2 WDR45 WIPI1
